KIAA0391
Homo sapiens, Harmonizome dataset Pathway Commons Protein-Protein Interactions

KIAA0391.  (NCBI Entrez Gene Database, 9692)

Link: http://www.ncbi.nlm.nih.gov/gene/9692
Set type: interacting protein
Association: protein-protein associations from low-throughput or high-throughput protein-protein interaction data
Measurement: association by data aggregation

Genes (234):
AARS2, AASS, ABCB7, ACAD9, ACADVL, ACOT9, AFG3L2, AGK, AIFM1, ALDH18A1, ALDH1B1, ALDH1L2, ALDH2, ALDH6A1, AP2M1, ATAD3A, ATAD3B, ATP5F1A, ATP5F1B, ATP5F1C, ATP5MG, ATP5PB, ATP5PD, C1QBP, CARS2,
CHCHD1, CLPB, CLPX, COQ8A, COX4I1, CPT2, DAP3, DBT, DDX28, DDX5, DHX30, DLD, DNAJA3, ECH1, ECI1, EEF1A1, ERAL1, ERLIN2, ETF1, ETFA, FARS2, FASTKD1, FASTKD2, FLAD1, GADD45GIP1,
GLDC, GLUD1, GLUD2, GRPEL1, GRSF1, GTPBP10, HADHA, HARS2, HDHD5, HK1, HNF4A, HNRNPDL, HSD17B10, HSPA1B, HSPA9, HSPD1, IGF2BP2, IMMT, ISCA1, KARS1, KIFC1, LETM1, LONP1, LRPPRC, MALSU1,
MCAT, MCCC2, MCU, ME2, METTL17, MMAB, MMUT, MOV10, MRM1, MRM3, MRPL1, MRPL10, MRPL11, MRPL12, MRPL13, MRPL14, MRPL15, MRPL16, MRPL17, MRPL18, MRPL19, MRPL2, MRPL20, MRPL21, MRPL22,
MRPL24, MRPL27, MRPL28, MRPL3, MRPL32, MRPL37, MRPL39, MRPL4, MRPL40, MRPL41, MRPL43, MRPL44, MRPL46, MRPL47, MRPL48, MRPL49, MRPL50, MRPL51, MRPL54, MRPL55, MRPL58, MRPL9, MRPS10, MRPS11, MRPS14,
MRPS15, MRPS16, MRPS17, MRPS18A, MRPS18B, MRPS2, MRPS21, MRPS22, MRPS23, MRPS24, MRPS25, MRPS26, MRPS27, MRPS28, MRPS30, MRPS31, MRPS34, MRPS35, MRPS5, MRPS6, MRPS7, MRPS9, MRRF, MTG1, MTIF2,
MTPAP, MTRES1, NDUFA13, NDUFA9, NDUFAF3, NDUFS1, NDUFS2, NDUFS3, NDUFS8, NDUFV1, NGRN, NIPSNAP1, NME4, NOA1, NSUN4, NT5DC2, OAT, OXA1L, PARS2, PCCB, PDIA5, PDK3, PGAM5, PHB1, PHB2,
PKP2, PMPCA, PMPCB, PNPT1, POLDIP2, POLRMT, PRDX4, PRDX5, PTCD1, PTCD3, PUS1, PUSL1, PYCR2, RARS2, RBFA, RCC1L, RPUSD3, RPUSD4, RTCB, SARS2, SDHA, SFXN1, SHMT2, SLC25A1, SLC25A10,
SLC25A11, SLC25A12, SLC25A13, SLC25A18, SLC25A3, SLC25A4, SLC25A5, SLC25A6, SLIRP, SSBP1, STOML2, SUCLA2, SUPV3L1, TARS2, TEFM, TFAM, TFB1M, THNSL1, TIMM21, TMLHE, TOP1, TRMT10C, TRUB2, TUFM, TWNK,
UBC, UQCRC1, UQCRC2, UQCRFS1, VARS2, VDAC1, VDAC3, YARS2, YME1L1
